GLS2
Homo sapiens, Harmonizome dataset Pathway Commons Protein-Protein Interactions

glutaminase 2 (liver, mitochondrial). The protein encoded by this gene is a mitochondrial phosphate-activated glutaminase that catalyzes the hydrolysis of glutamine to stoichiometric amounts of glutamate and ammonia. Originally thought to be liver-specific, this protein has been found in other tissues as well. Alternative splicing results in multiple transcript variants that encode different isoforms. [provided by RefSeq, Jul 2013] (NCBI Entrez Gene Database, 27165)

Link: http://www.ncbi.nlm.nih.gov/gene/27165
Set type: interacting protein
Association: protein-protein associations from low-throughput or high-throughput protein-protein interaction data
Measurement: association by data aggregation

Genes (11):
- CASK (calcium/calmodulin dependent serine protein kinase)
- DLG1 (discs large MAGUK scaffold protein 1)
- DLG2 (discs large MAGUK scaffold protein 2)
- DLG3 (discs large MAGUK scaffold protein 3)
- DLG4 (discs large MAGUK scaffold protein 4)
- GRHPR (glyoxylate and hydroxypyruvate reductase)
- PAG1 (phosphoprotein membrane anchor with glycosphingolipid microdomains 1)
- PATJ (PATJ crumbs cell polarity complex component)
- RGS3 (regulator of G protein signaling 3)
- SNTA1 (syntrophin alpha 1)
- TAX1BP3 (Tax1 binding protein 3)
